Organism: Homo sapiens
Source: Gene Ontology annotations
Aspect: biological process
Evidence codes: IEA electronic annotation; IMP mutant phenotype

Genes annotated directly (2):
- PLK2 (polo like kinase 2): involved in, IEA
- LEF1 (lymphoid enhancer binding factor 1): involved in, IMP PMID:17063141

Further genes annotated to more specific terms (1):
- FGFR2 (fibroblast growth factor receptor 2)

GO term: negative regulation of apoptotic process in bone marrow cell
Any process that stops, prevents, or reduces the frequency, rate or extent of the occurrence or rate of cell death by apoptotic process in the bone marrow.
Identifier: GO:0071866
Synonyms: down regulation of apoptosis in bone marrow; down-regulation of apoptosis in bone marrow; downregulation of apoptosis in bone marrow; negative regulation of apoptotic process in bone marrow; negative regulation of bone marrow cell apoptosis; negative regulation of bone marrow cell programmed cell death by apoptosis
Parent terms: is a negative regulation of apoptotic process; is a regulation of apoptotic process in bone marrow cell
Regulates: negatively regulates apoptotic process in bone marrow cell
Child terms with annotated genes: fibroblast growth factor receptor signaling pathway involved in negative regulation of apoptotic process in bone marrow cell (1)
